Progressive cone-rod dystrophy
Homo sapiens, DisGeNET, all sources

UMLS: C0339530
Class: Disease or Syndrome

Score below 0.1, mostly text-mined (6):
COD2, OPN1MW, GUCY2D, RANGAP1, OPN1LW, ALMS1
